Organism: Homo sapiens
Source: Gene Ontology annotations
Aspect: biological process
Evidence codes: IBA biological aspect of ancestor; IDA direct assay

Genes annotated directly (3):
- UBR5 (ubiquitin protein ligase E3 component n-recognin 5): involved in, IDA PMID:29033132
- UBR4 (ubiquitin protein ligase E3 component n-recognin 4): involved in, IDA PMID:29033132; IBA
- VCP (valosin containing protein): involved in, IDA PMID:29033132

Further genes annotated to more specific terms (1):
- RNF126 (ring finger protein 126)

GO term: cytoplasm protein quality control
The chemical reactions and pathways resulting in the breakdown of misfolded proteins in the cytoplasm, which are either targeted to cytoplasmic proteasomes for degradation or protected by chaperones to shield thermosensitive proteins from degradation until conditions allow disaggregation and refolding.
Identifier: GO:0140455
Parent terms: is a protein quality control for misfolded or incompletely synthesized proteins
Child terms with annotated genes: cytoplasm protein quality control by the ubiquitin-proteasome system (3)
